# PMC6547541-13059 2019 1713 MOESM2 ESM.xlsx-Clo UP-Unnamed 21

Organism: Homo sapiens
Source: Enrichr library Rummagene signatures
Set type: gene sets mined from supplementary tables of open-access papers
Resource: https://rummagene.com/

Labelled up (72):
CARMIL1, CARMIL2, GRM4, HLA-DQB1, HLA-DQB2, HSF4, IFI27, IFI27L1, IFI27L2, KCNJ11, KIF5A, LHFPL4, LHFPL5, MAP6, MAPK8IP2, MCM5, MEIS3, MEIS3P1, MEIS3P2, MLXIPL, MTSS2, NR6A1, NRG3, OSBPL1A, PDCL3,
PDXK, PDZD4, PF4, PF4V1, PHF1, PKD1, PNPLA7, PPP1R3E, PRKD1, PSD, RAB26, RAB38, RAP1GAP2, RASSF9, RGS9, RHBDL2, RIC3, RUFY3, SGSM1, SH2D3C, SLC12A5, SLC25A5, SLC8A2, SNCG, SOBP,
SOX4, SSBP4, STMN3, SV2A, SYT16, TMEM175, TMEM63C, TMPRSS4, TNF, TNK2, TSPAN2, TXK, UMPS, USP2, VEGFB, VTA1, VWC2L, XYLT2, ZCCHC12, ZCCHC18, ZKSCAN3, ZKSCAN4

Study: PMC6547541
